Organism: Rattus norvegicus
Source: Gene Ontology annotations
Aspect: molecular function
Evidence codes: IEA electronic annotation

Genes annotated directly (1):
- Rtcb (RNA 2',3'-cyclic phosphate and 5'-OH ligase): enables, IEA

Further genes annotated to more specific terms (8):
Rtca, Lig3, Lig4, Zbtb8os, Aars2, Lig1, Rlig1, Aars1

GO term: ligase activity, forming phosphoric ester bonds
Catalysis of the joining of two molecules, or two groups within a single molecule, via a phosphoric ester bond, with the concomitant hydrolysis of the diphosphate bond in ATP or a similar triphosphate.
Identifier: GO:0016886
Parent terms: is a ligase activity
Child terms with annotated genes: DNA ligase activity (3); RNA-3'-phosphate cyclase activity (1); RNA ligase activity (3); peptide lactyltransferase (ATP-dependent) activity (2)
